Relations of Homo sapiens FBXO24 in MSigDB transcription factor motif sets, through Pathway Commons

FBXO24 has its expression controlled by BACH2; ESRRA; FOXO4; IL10; JUN; MAZ; MEIS1; MYB; PAX4; PAX5; PCBP1; POU2F1; PTF1A; REPIN1; SP1; SREBF1; TCF3; TFAP4; TFCP2; TGIF1; ZEB1.